# ribonucleoprotein complex binding

Organism: Homo sapiens
Source: Gene Ontology annotations
Aspect: molecular function
Evidence codes: IBA biological aspect of ancestor; IDA direct assay; IEA electronic annotation; IPI physical interaction; ISS sequence or structural similarity

Binding to a complex of RNA and protein.

Genes annotated directly (25):
- CBX5 (chromobox 5): enables, IDA PMID:19617346
- CD2BP2 (CD2 cytoplasmic tail binding protein 2): enables, IDA PMID:15840814
- CKAP5 (cytoskeleton associated protein 5): enables, IDA PMID:15703215
- DDX5 (DEAD-box helicase 5): enables, IDA PMID:23788676
- GEMIN4 (gem nuclear organelle associated protein 4): enables, IDA PMID:10725331
- HNRNPU (heterogeneous nuclear ribonucleoprotein U): enables, IDA PMID:19617346
- IFIH1 (interferon induced with helicase C domain 1): enables, IPI with PCBP2 PMID:19881509
- ITCH (itchy E3 ubiquitin protein ligase): enables, IPI with PCBP2 PMID:19881509
- MDM2 (MDM2 proto-oncogene): enables, IDA PMID:24120868
- PHF6 (PHD finger protein 6): enables, IPI with HNRNPC PMID:22720776; IPI with HNRNPA2B1 PMID:22720776; IPI with HNRNPH3 PMID:22720776; IPI with HNRNPA3 PMID:22720776; 2 more
- PITX2 (paired like homeodomain 2): enables, IDA PMID:19174163
- PPIH (peptidylprolyl isomerase H): enables, IDA PMID:9570313
- PQBP1 (polyglutamine binding protein 1): enables, IDA PMID:23512658; IBA
- PRMT5 (protein arginine methyltransferase 5): enables, IPI with SNRPD3 PMID:17709427
- PRMT7 (protein arginine methyltransferase 7): enables, IPI with SNRPD3 PMID:17709427
- PRPF31 (pre-mRNA processing factor 31): enables, IDA PMID:11867543
- PRPF6 (pre-mRNA processing factor 6): enables, IDA PMID:10788320
- RNF135 (ring finger protein 135): enables, IPI with PCBP2 PMID:19881509; IDA PMID:31006531; IBA
- RPLP1 (ribosomal protein lateral stalk subunit P1): enables, IBA
- SECISBP2 (SECIS binding protein 2): enables, IBA; IEA
- SECISBP2L (SECIS binding protein 2 like): enables, IBA
- SMG6 (SMG6 nonsense mediated mRNA decay factor): enables, IPI with ComplexPortal:CPX-17 PMID:12676087; IPI with ComplexPortal:CPX-17 PMID:17940095
- SRP54 (signal recognition particle 54): enables, IDA PMID:9511762
- TIMM50 (translocase of inner mitochondrial membrane 50): enables, IDA PMID:16008839
- UHMK1 (U2AF homology motif kinase 1): enables, ISS; IBA; IEA

Genes annotated directly: enables, IEA (14):
- FXR1 (FMR1 autosomal homolog 1)
- LONRF2 (LON peptidase N-terminal domain and ring finger 2)
- ZNF593 (zinc finger protein 593)
- PPP1CA (protein phosphatase 1 catalytic subunit alpha)
- RNASEL (ribonuclease L)
- BOP1 (BOP1 ribosomal biogenesis factor)
- TOP2B (DNA topoisomerase II beta)
- YBX3 (Y-box binding protein 3)
- PES1 (pescadillo ribosomal biogenesis factor 1)
- EZH2 (enhancer of zeste 2 polycomb repressive complex 2 subunit)
- EEFSEC (eukaryotic elongation factor, selenocysteine-tRNA specific)
- WDR12 (WD repeat domain 12)
- TIFAB (TIFA inhibitor)
- EIF4A3 (eukaryotic translation initiation factor 4A3)

Further genes annotated to more specific terms (145):
RHBDD2, UNG, NCLN, MTRFR, DERL2, SRPRA, USP16, HABP4, SND1, C1QBP, DHX33, ABCF1, ZNF598, PTCD3, SLFN5, CPSF6, DNAJC2, RBM23, NVL, AFG2A, NSUN4, SERBP1, MTIF3, STRAP, EIF6,
SLFN12L, LETMD1, GTPBP4, ETF1, MALSU1, RACK1, DENR, SBDS, LTN1, GTPBP6, ANG, LETM1, MRM2, TACO1, TMEM223, NAA10, DAP, OLA1, HSPA5, FMR1, DERL1, GEMIN5, DHX29, GUF1, AFG2B,
DERL3, OXA1L, ZNF622, MTRES1, LEMD3, METTL17, PELO, SMIM26, TMCO1, TMA16, NPM1, EIF1, LARP1, EIF5A2, YTHDF1, NAA15, EIF5AL1, NMD3, MTIF2, SNRPA, MRRF, G3BP1, SRP68, DAPL1, IGHMBP2,
PYM1, DHX9, MIEF1, SNRNP70, EIF3K, EEF2, NME1, RPSA, MAP3K20, MTG2, EIF1B, CPEB4, SEC61B, NEMF, MTOR, SLFN12, RBFA, NOMO1, SEC61A1, SEC61A2, SRP9, NOMO2, YTHDF3, SHFL, CPEB2,
ERI1, MCTS1, CCDC47, NEAT1, NOPCHAP1, BAG6, CPEB3, RBM3, NDUFAB1, STAU2, NAA16, DDX3X, MTERF4, IMPACT, ABCE1, EFL1, IFRD2, ZC3H12A, SNRPN, EIF2A, CPEB1, XPO5, ZNF574, SEC61G, CSDE1,
MPV17L2, TMEM147, LETM2, EIF3C, UQCC5, SRP19, EIF5A, SNRPD1, SRP72, NOMO3, UNK, TTC5, RICTOR, GTPBP10, SLFN14, RBM39, SNRPB, EIF2S1, CINP, ERAL1

Identifier: GO:0043021
Synonyms: protein-RNA complex binding; ribonucleoprotein binding; RNP binding
Parent terms: is a protein-containing complex binding
Child terms with annotated genes: signal recognition particle binding (8); snoRNP binding (1); ribosome binding (118); snRNP binding (10); RISC complex binding (5); preribosome binding (8)
